Organism: Homo sapiens
Source: Harmonizome dataset HPO Gene-Disease Associations
Set type: phenotype
Association: gene-phenotype associations by mapping disease genes to disease phenotypes
Measurement: association by data aggregation

Genes (137):
- PITX3 (paired like homeodomain 3)
- LIMK1 (LIM domain kinase 1)
- COL4A1 (collagen type IV alpha 1 chain)
- ARSB (arylsulfatase B)
- PAX6 (paired box 6)
- ESCO2 (establishment of sister chromatid cohesion N-acetyltransferase 2)
- SLC20A2 (solute carrier family 20 member 2)
- CYP1B1 (cytochrome P450 family 1 subfamily B member 1)
- PEX3 (peroxisomal biogenesis factor 3)
- CRYBA4 (crystallin beta A4)
- PEX10 (peroxisomal biogenesis factor 10)
- HDAC9 (histone deacetylase 9)
- SC5D (sterol-C5-desaturase)
- CRYBB1 (crystallin beta B1)
- POMGNT1 (protein O-linked mannose N-acetylglucosaminyltransferase 1 (beta 1,2-))
- STS (steroid sulfatase)
- NOD2 (nucleotide binding oligomerization domain containing 2)
- PAPSS2 (3'-phosphoadenosine 5'-phosphosulfate synthase 2)
- GLA (galactosidase alpha)
- HCCS (holocytochrome c synthase)
- ABCD3 (ATP binding cassette subfamily D member 3)
- ALDH18A1 (aldehyde dehydrogenase 18 family member A1)
- PDGFB (platelet derived growth factor subunit B)
- FERMT1 (FERM domain containing kindlin 1)
- CHST6 (carbohydrate sulfotransferase 6)
- GBA1 (glucosylceramidase beta 1)
- FKTN (fukutin)
- ASAH1 (N-acylsphingosine amidohydrolase 1)
- CRYAA (crystallin alpha A)
- LCAT (lecithin-cholesterol acyltransferase)
- APOA1 (apolipoprotein A1)
- CHRDL1 (chordin like 1)
- GUSB (glucuronidase beta)
- CLIP2 (CAP-Gly domain containing linker protein 2)
- NF2 (NF2, moesin-ezrin-radixin like (MERLIN) tumor suppressor)
- CTNS (cystinosin, lysosomal cystine transporter)
- RAB23 (RAB23, member RAS oncogene family)
- GJB4 (gap junction protein beta 4)
- OCRL (OCRL inositol polyphosphate-5-phosphatase)
- MBTPS2 (membrane bound transcription factor peptidase, site 2)
- SAT1 (spermidine/spermine N1-acetyltransferase 1)
- APOB (apolipoprotein B)
- LIFR (LIF receptor subunit alpha)
- LDLR (low density lipoprotein receptor)
- PEX12 (peroxisomal biogenesis factor 12)
- FOXC1 (forkhead box C1)
- BUB1 (BUB1 mitotic checkpoint serine/threonine kinase)
- MMP14 (matrix metallopeptidase 14)
- POMT2 (protein O-mannosyltransferase 2)
- PDGFRB (platelet derived growth factor receptor beta)
- GALNS (galactosamine (N-acetyl)-6-sulfatase)
- NAGA (alpha-N-acetylgalactosaminidase)
- SUMF1 (sulfatase modifying factor 1)
- CRYGC (crystallin gamma C)
- BAZ1B (bromodomain adjacent to zinc finger domain 1B)
- PEX19 (peroxisomal biogenesis factor 19)
- COL11A1 (collagen type XI alpha 1 chain)
- ELP1 (elongator acetyltransferase complex subunit 1)
- YAP1 (Yes1 associated transcriptional regulator)
- KRT3 (keratin 3)
- MAF (MAF bZIP transcription factor)
- PORCN (porcupine O-acyltransferase)
- CRYGD (crystallin gamma D)
- B3GALNT2 (beta-1,3-N-acetylgalactosaminyltransferase 2)
- NTRK1 (neurotrophic receptor tyrosine kinase 1)
- RXYLT1 (ribitol xylosyltransferase 1)
- GTF2I (general transcription factor IIi)
- GTF2IRD1 (GTF2I repeat domain containing 1)
- GJA8 (gap junction protein alpha 8)
- UBIAD1 (UbiA prenyltransferase domain containing 1)
- GNPTAB (N-acetylglucosamine-1-phosphate transferase subunits alpha and beta)
- TBL2 (transducin beta like 2)
- ERCC8 (ERCC excision repair 8, CSA ubiquitin ligase complex subunit)
- GJB2 (gap junction protein beta 2)
- RFC2 (replication factor C subunit 2)
- TBCE (tubulin folding cofactor E)
- B3GLCT (beta 3-glucosyltransferase)
- POMGNT2 (protein O-linked mannose N-acetylglucosaminyltransferase 2 (beta 1,4-))
- PIK3R1 (phosphoinositide-3-kinase regulatory subunit 1)
- ELP4 (elongator acetyltransferase complex subunit 4)
- TRAPPC2 (trafficking protein particle complex subunit 2)
- B3GNT1
- PIGL (phosphatidylinositol glycan anchor biosynthesis class L)
- PEX16 (peroxisomal biogenesis factor 16)
- SLC4A4 (solute carrier family 4 member 4)
- FUCA1 (alpha-L-fucosidase 1)
- GJB3 (gap junction protein beta 3)
- NEU1 (neuraminidase 1)
- POMK (protein O-mannose kinase)
- TRPV3 (transient receptor potential cation channel subfamily V member 3)
- FKRP (fukutin related protein)
- CRYBB2 (crystallin beta B2)
- OCLN (occludin)
- PITX2 (paired like homeodomain 2)
- ABCA1 (ATP binding cassette subfamily A member 1)
- KERA (keratocan)
- PEX6 (peroxisomal biogenesis factor 6)
- GJB6 (gap junction protein beta 6)
- BUB3 (BUB3 mitotic checkpoint protein)
- TAT (tyrosine aminotransferase)
- LARGE1 (LARGE xylosyl- and glucuronyltransferase 1)
- TGFB2 (transforming growth factor beta 2)
- EPHX2 (epoxide hydrolase 2)
- NDP (norrin cystine knot growth factor NDP)
- PEX11B (peroxisomal biogenesis factor 11 beta)
- PEX14 (peroxisomal biogenesis factor 14)
- MCOLN1 (mucolipin TRP cation channel 1)
- PEX2 (peroxisomal biogenesis factor 2)
- MMP2 (matrix metallopeptidase 2)
- ELN (elastin)
- PEX5 (peroxisomal biogenesis factor 5)
- PEX1 (peroxisomal biogenesis factor 1)
- JAG1 (jagged canonical Notch ligand 1)
- POMT1 (protein O-mannosyltransferase 1)
- GLB1 (galactosidase beta 1)
- TGFBI (transforming growth factor beta induced)
- IDUA (alpha-L-iduronidase)
- GNPTG (N-acetylglucosamine-1-phosphate transferase subunit gamma)
- AIRE (autoimmune regulator)
- SLC4A11 (solute carrier family 4 member 11)
- BUB1B (BUB1 mitotic checkpoint serine/threonine kinase B)
- COL18A1 (collagen type XVIII alpha 1 chain)
- COX7B (cytochrome c oxidase subunit 7B)
- LAMA3 (laminin subunit alpha 3)
- FIG4 (FIG4 phosphoinositide 5-phosphatase)
- CRPPA (CDP-L-ribitol pyrophosphorylase A)
- CEP57 (centrosomal protein 57)
- CTSA (cathepsin A)
- FOXE3 (forkhead box E3)
- PEX13 (peroxisomal biogenesis factor 13)
- SETBP1 (SET binding protein 1)
- KRT12 (keratin 12)
- SMARCAL1 (SNF2 related chromatin remodeling annealing helicase 1)
- IKBKG (inhibitor of nuclear factor kappa B kinase regulatory subunit gamma)
- ERCC6 (ERCC excision repair 6, chromatin remodeling factor)
- RIPK4 (receptor interacting serine/threonine kinase 4)
- PEX26 (peroxisomal biogenesis factor 26)

Gene list: opacification of the corneal stroma
Reduced transparency of the stroma of cornea. (Human Phenotype Ontology, HP_0007759)
Link: http://compbio.charite.de/hpoweb/showterm?id=HP:0007759
